# cardiovascular diseases; coronary disease; myocardial infarction; stroke

Organism: Homo sapiens
Source: Harmonizome dataset GAD Gene-Disease Associations
Set type: disease
Association: gene-disease associations curated from genetic association studies
Measurement: genetic association by data aggregation from genome-wide association and other genetic association studies

disease cluster belonging to disease group cardiovascular (Genetic Association Database)

Genes (9):
ABCA1, APOB, APOE, CETP, HMGCR, LDLR, LIPC, LPL, PCSK9
